autosomal dominant primary microcephaly 27
Homo sapiens, Alliance of Genome Resources disease annotations

A primary microcephaly that is characterized by small head circumference apparent in early childhood and associated with global developmental delay manifest as delayed walking, inability to walk, impaired intellectual development, and poor or absent speech and that has material basis in heterozygous mutation in the LMNB2 gene on chromosome 19p13.

Identifier: DOID:0051038
Synonyms: MCPH27
Parent terms: is a autosomal dominant primary microcephaly
Evidence codes: IAGP association of genotype and phenotype

Associated genes (1):
- LMNB2 (lamin B2): implicated, IAGP
